# SAMD11

Organism: Homo sapiens
Source: miEAA, NPInter mature

microRNAs (7):
- hsa-miR-1306-3p
- hsa-miR-143-3p
- hsa-miR-22-3p
- hsa-miR-296-3p
- hsa-miR-4770
- hsa-miR-6088
- hsa-miR-665
